ATMIN
Homo sapiens, miEAA, miRTarBase mature

microRNAs (26):
hsa-miR-130a-3p, hsa-miR-130b-3p, hsa-miR-19a-3p, hsa-miR-19b-3p, hsa-miR-21-5p, hsa-miR-301a-3p, hsa-miR-301b-3p, hsa-miR-3666, hsa-miR-3973, hsa-miR-411-5p, hsa-miR-425-3p, hsa-miR-4295, hsa-miR-4491, hsa-miR-454-3p, hsa-miR-4657, hsa-miR-510-3p, hsa-miR-518a-5p, hsa-miR-519a-3p, hsa-miR-519b-3p, hsa-miR-519c-3p, hsa-miR-527, hsa-miR-548l, hsa-miR-574-5p, hsa-miR-6867-5p, hsa-miR-744-5p,
hsa-miR-7847-3p
